Transcription factor: POU3F3 (POU class 3 homeobox 3)
Species: Homo sapiens
Database: ChEA3 tissue library, urinary
Content: genes co-expressed with the factor in samples of this tissue

Co-expressed genes (300):
CLDN19, KIF12, IRX1, IRX2, BCAM, CDH16, PRR35, TMEM72, SMTNL2, RGL3, EMX1, NHERF2, CYS1, OBSL1, ELFN1, PTGER1, SIM1, SLC9A3, AIF1L, EPOR, BICDL1, PRDM16, MST1L, KIFC3, UMOD,
ARNT2, CASR, ESRRB, PIGQ, RP5-1187M17.10, HS6ST1, CASKIN2, SPATA13, CYFIP2, CLCN5, ITPKB, EXOC3, ATP1A1, EFHD1, KBTBD11, GPRC5B, SPTBN2, DUSP9, RAP1GAP, HOXD8, LTBP3, FAM171A1, NHLRC4, ADCY5, PALM,
ACSS1, LCN12, ARHGEF17, LRRN2, PAX8, GP2, AVPR2, ARHGAP24, FAM222A, AP2A2, ACACB, GCGR, PPP1R1A, ZNF467, ESRRG, GALNT18, SOD3, PALM3, CLDN10, CCDC198, GLIS2, HNF1B, SEMA6D, MTURN, COL18A1,
EMX2, EXOC3L2, CLCNKA, WNK4, RAPGEF3, DMTN, BBS1, CDKN1C, CLCNKB, LHFPL3, IRX2-DT, TNS2, NINL, CTDSP1, COL4A4, HIP1R, PLVAP, KNG1, HSPA2, ADAMTSL2, TBC1D16, GNG7, ZDHHC14, KCP, SGK2,
FXYD2, SEMA3G, SHANK3, ADAMTS15, HOXD3, SCTR, VASN, SYNDIG1, VPS37D, KCNJ16, GAMTP2, PLXNB1, SLC39A13, TFCP2L1, TSPAN9, ATP1B1, HSD11B2, KCNJ1, RAB17, VWA1, EVC, EGF, COL27A1, PKHD1, LLGL2,
PHYHIPL, FREM1, ZNF618, FOXB2, ESPNP, PLCL1, RASD1, LGR4, WDR91, MAL, KANK3, COL4A3, IDH2, SNX29, HSPB7, TSPAN12, DNAJC11, MTFR1L, SETBP1, VAV3, RASSF7, SLC43A2, NPR1, NELL1, SOWAHA,
FBXO44, KCNJ10, TNFSF12, HPN, CGNL1, CRB2, ATP12A, NEURL3, KCNC3, ARHGEF10L, KCNH3, ADAMTS16, DTX1, MIR1199, RIMBP2, FAM131C, CTDSPL, LRRK2, CPAMD8, HOXC12, TNS1, CXXC4, CHRD, TRIB2, MPC1,
LARGE2, ERBB4, PARD3B, PEBP1, GAL3ST3, IGFALS, TMEM204, ITM2B, SCIN, C1QTNF5, HDAC11, HIPK2, ZDHHC1, EVA1B, NOXA1, CCDC106, DACT2, KCNK13, HOXB8, ZC3H7B, CFAP46, RERE, SLC12A1, SALL3, DNALI1,
LYRM9, TLN2, VEGFB, PDE1A, TMEM37, TCEA3, CTSF, LAMB2, SYNPO, FBXO2, CCDC8, MPC2, LMBRD1, CPVL, MST1, RBPMS, PLA2G6, GBA2, KCNQ1, THRA, CIRBP, SNED1, GSG1L, CROCC2, PTGER3,
SMAD7, SYPL2, IMPA2, CADPS2, FGFR4, NFASC, ARHGEF16, SPOCK2, SLC60A1, IRF2BPL, AQP2, CX3CL1, SPATC1, SH2B1, AC234582.1, RP11-5P18.10, GPRC5C, KAZN, CXXC5, TRPV4, MXD4, DOC2B, HSPA12B, NDFIP1, RBM47,
ZBED3, FAM149A, STUM, UGT3A1, PLEKHB1, EPCAM, SIRT3, AFAP1L2, FZD8, NEBL, ASPNAT, CBX7, LMNTD2, TCF21, TSC22D1, NPNT, NR3C2, CUEDC1, PRSS8, CABP1, TFAP2B, ATP6V1B1, SLC49A3, TMEM213, TRIM8,
RRAGD, FZD1, NDRG2, DEPTOR, RAMP3, PRKCQ, GLYR1, CRIP2, MYO15B, PLPPR1, RP11-434H6.2, FZD4, LIMS2, IVNS1ABP, SLC25A23, DDAH1, MTMR10, DYNLL2, TBC1D4, DPY19L2, CRY2, PKP4, FGFR2, SLC25A4, NOVA2
